Compound: (-)-zileuton
Species: Homo sapiens
Database: DSigDB
Evidence: ChEMBL activity

Targets (1):
- ALOX12 (arachidonate 12-lipoxygenase, 12S type)
